pigment biosynthetic process
Caenorhabditis elegans, Gene Ontology annotations

The chemical reactions and pathways resulting in the formation of a pigment, any general or particular coloring matter in living organisms, e.g. melanin.

Identifier: GO:0046148
Synonyms: pigment anabolism; pigment biosynthesis; pigment formation; pigment synthesis
Parent terms: is a pigment metabolic process
Child terms with annotated genes: heme biosynthetic process (3); melanin biosynthetic process (2)
Aspect: biological process
Evidence codes: IEA electronic annotation

Genes annotated directly (1):
- cat-4 (GTP cyclohydrolase 1): involved in, IEA

Further genes annotated to more specific terms (4):
cox-15 cox-10 pah-1 fecl-1
